bone regeneration
Macaca mulatta, Gene Ontology annotations

The regrowth of bone following its loss or destruction.

Identifier: GO:1990523
Parent terms: is a tissue regeneration
Aspect: biological process
Evidence codes: IEA electronic annotation

Genes annotated directly (2):
- FZD9 (frizzled class receptor 9): involved in, IEA
- CCN3 (cellular communication network factor 3): involved in, IEA
